regulation of cell migration
Caenorhabditis elegans, Gene Ontology annotations

Any process that modulates the frequency, rate or extent of cell migration.

Identifier: GO:0030334
Parent terms: is a regulation of cell motility
Regulates: regulates cell migration
Child terms with annotated genes: regulation of endothelial cell migration (2); regulation of epithelial cell migration (1); positive regulation of cell migration (31); negative regulation of cell migration (13); regulation of neuroblast migration (1); regulation of distal tip cell migration (25); regulation of neuron migration (11)
Aspect: biological process
Evidence codes: IBA biological aspect of ancestor; IDA direct assay; IEA electronic annotation; IGI genetic interaction; IMP mutant phenotype; TAS traceable author statement

Genes annotated directly (56):
- acin-1 (SAP domain-containing protein): involved in, IMP PMID:16354716
- apr-1 (Adenomatous polyposis coli protein;Adenomatous polyposis coli protein-related protein 1): involved in, IMP PMID:10766743
- bar-1 (Beta-catenin/armadillo-related protein 1): involved in, IMP PMID:11063687
- cacn-1 (Splicing factor Cactin): involved in, IMP PMID:24948787
- ced-10 (Ras-related protein ced-10): involved in, IDA PMID:10707082; IBA
- ced-12 (Cell death abnormality protein 12): involved in, IMP PMID:14688791
- ceh-10 (Homeobox protein ceh-10): involved in, IMP PMID:2361334
- cogc-1 (Conserved oligomeric Golgi complex subunit 1): involved in, IMP PMID:16354716
- cogc-2 (Conserved oligomeric Golgi complex subunit 2): involved in, IMP PMID:16354716
- cogc-3 (Conserved oligomeric Golgi complex subunit 3;Conserved oligomeric Golgi complex subunit 3 C-terminal domain-containing protein): involved in, IMP PMID:16354716
- cogc-4 (Conserved oligomeric Golgi complex subunit 4): involved in, IMP PMID:16354716
- cogc-6 (Conserved oligomeric Golgi complex subunit 6): involved in, IMP PMID:16354716
- cogc-8 (Conserved oligomeric Golgi complex subunit 8): involved in, IMP PMID:16354716
- crml-1 (CARMIL pleckstrin homology domain-containing protein): involved in, IGI with unc-34 PMID:19244282
- daf-9 (3-ketosteroid oxygenase;Cytochrome P450): involved in, IMP PMID:15084462
- egl-20 (Protein Wnt): involved in, IMP PMID:22074987; IMP PMID:8898225
- egl-27 (Egg-laying defective protein 27;GATA-type domain-containing protein): involved in, IMP PMID:9927605
- egl-43 (Zinc finger protein egl-43): involved in, IMP PMID:17215301; IMP PMID:17573066; IMP PMID:32203506; IMP PMID:8224840
- hda-1 (Histone deacetylase 1): involved in, IMP (occurs in anchor cell) PMID:26506306
- hse-5 (D-glucuronyl C5-epimerase): involved in, IMP (results in movement of Q cell) PMID:25614236
- hst-2 (Heparan sulfate 2-O-sulfotransferase hst-2): involved in, IMP (results in movement of hermaphrodite distal tip cell; results in movement of HSN) PMID:15671174
- itr-1 (Inositol 1,4,5-trisphosphate receptor itr-1): involved in, IMP PMID:15498499
- lin-11 (Protein lin-11): involved in, IMP PMID:12074555
- lon-2 (LONg): involved in, IGI with hse-5 (results in movement of Q cell) PMID:25614236
- lrp-1 (Low-density lipoprotein receptor-related protein): involved in, IGI with lrp-2 PMID:14630941
- lrp-2 (EGF-like domain-containing protein): involved in, IGI with lrp-1 PMID:14630941
- mab-20 (Semaphorin-2A): involved in, IMP PMID:10648234
- mab-5 (Homeobox protein mab-5): involved in, IMP PMID:8898225
- mig-1 (Frizzled-4): involved in, IMP PMID:8898225
- mig-10 (Abnormal cell migration protein 10): involved in, IMP PMID:2361334
- mig-14 (Protein wntless homolog): involved in, IMP PMID:8898225
- mig-15 (Serine/threonine-protein kinase mig-15): involved in, IMP (results in movement of QR; results in movement of QL) PMID:18840424
- mig-17 (Metalloprotease mig-17): involved in, IGI with unc-6 PMID:10864868; IMP PMID:10864868; IGI with mig-23 PMID:14688791; IMP PMID:14688791; 1 more
- mig-21 (Abnormal cell migration protein 21): involved in, IGI with unc-40 PMID:22074987; IMP PMID:22074987
- mig-23 (Nucleoside-diphosphatase mig-23): involved in, IGI with mig-17 PMID:14688791; IMP PMID:14688791
- mig-32 (Polycomb group RING finger protein 3 homolog mig-32): involved in, IMP PMID:19211678
- mtm-6 (Phosphatidylinositol-3,5-bisphosphate 3-phosphatase MTMR6;phosphatidylinositol-3,5-bisphosphate 3-phosphatase): involved in, IMP PMID:21076391
- mtm-9 (Myotubularin-related protein 9): involved in, IMP PMID:21076391
- ndc-80 (Kinetochore protein ndc-80): involved in, IMP PMID:16354716
- ndk-1 (Nucleoside diphosphate kinase): involved in, IMP (results in movement of distal tip cell) PMID:24658123
- nhr-67 (Nuclear hormone receptor family member nhr-67): involved in, IMP (occurs in linker cell) PMID:19906858; IMP (occurs in anchor cell) PMID:26506306
- pat-3 (Integrin beta pat-3): involved in, IEA
- pmr-1 (Calcium-transporting ATPase): involved in, IMP PMID:23696750
- rack-1 (Small ribosomal subunit protein RACK1): involved in, IMP PMID:21124943
- sem-5 (Sex muscle abnormal protein 5): involved in, IMP PMID:1372395
- sop-2 (Polycomb protein sop-2;SAM domain-containing protein): involved in, IMP PMID:17215367
- sor-3 (Sop-2-related protein 3): involved in, IMP PMID:17215367
- spat-3 (E3 ubiquitin-protein ligase RING2 homolog spat-3): involved in, IMP PMID:19211678
- unc-33 (Amidohydrolase-related domain-containing protein;Protein unc-33): involved in, IMP PMID:10993679
- unc-39 (Homeobox protein unc-39): involved in, IMP PMID:2361334
- unc-40 (Netrin receptor unc-40): involved in, IGI with mig-21 PMID:22074987; IMP PMID:22074987
- unc-6 (Netrin unc-6): involved in, IGI with mig-17 PMID:10864868; IMP PMID:10864868
- unc-83 (KASH domain-containing protein;Nuclear migration protein unc-83): involved in, TAS PMID:3308403
- unc-84 (Nuclear migration and anchoring protein unc-84): involved in, TAS PMID:3308403
- vab-8 (Kinesin-like protein vab-8): involved in, IMP PMID:2361334
- wip-1 (WH2 domain-containing protein): involved in, IMP (happens during WBls:0000015; occurs in hypodermal cell) PMID:16378591

Genes annotated directly: involved in, IBA (6):
- plx-2 (Plexin-2)
- plx-1 (Sema domain-containing protein)
- rac-2 (Ras-related protein rac-2)
- F59C12.3 (Angiomotin_C domain-containing protein)
- let-756 (Protein let-756)
- Y71H2AM.12 (Ras-related protein Rab-18)

Further genes annotated to more specific terms (43):
- pvf-1 (Platelet-derived growth factor (PDGF) family profile domain-containing protein)
- gsk-3 (Glycogen synthase kinase-3)
- ced-2 (Cell death abnormality protein 2;SH3 domain-containing protein)
- D1081.12 (Exported protein)
- pop-1 (Protein pop-1)
- ina-1 (Integrin alpha ina-1)
- kpc-1 (Furin-like protease kpc-1)
- swan-1 (WD_REPEATS_REGION domain-containing protein)
- mig-13 (Abnormal cell migration protein 13)
- rap-2 (small monomeric GTPase)
- cfz-2 (Frizzled-2)
- srgp-1 (Rho-GAP domain-containing protein)
- pat-2 (Integrin alpha pat-2)
- lin-44 (Abnormal cell lineage protein 44)
- mom-5 (Protein mom-5)
- plc-3 (1-phosphatidylinositol 4,5-bisphosphate phosphodiesterase gamma plc-3)
- abl-1 (F-actin binding domain-containing protein;Tyrosine-protein kinase;Tyrosine-protein kinase abl-1)
- rap-3 (RAP homolog (vertebrate Rap GTPase family))
- mom-2 (Protein mom-2)
- blmp-1 (B lymphocyte-induced maturation protein 1 homolog)
- mig-39 (HAT C-terminal dimerization domain-containing protein;Zinc finger BED domain-containing protein 39)
- D1081.4 (GTP-binding protein)
- ced-1 (Cell death abnormality protein 1)
- smp-1 (Sema domain-containing protein;Semaphorin-1A)
- hlh-2 (Helix-loop-helix protein hlh-2)
- gale-1 (UDP-glucose 4-epimerase)
- ced-7 (ABC transporter ced-7;ABC transporter domain-containing protein)
- lin-18 (Inactive tyrosine-protein kinase RYK)
- ced-6 (Cell death protein 6)
- smp-2 (Sema domain-containing protein)
- akt-1 (Serine/threonine-protein kinase akt-1)
- akt-2 (Serine/threonine-protein kinase akt-2)
- let-607 (CREB-H transcription factor homolog let-607)
- unc-53 (Adapter protein unc-53;Calponin-homology (CH) domain-containing protein)
- cwn-1 (Protein Wnt-1)
- cbp-1 (Protein cbp-1)
- rig-6 (Contactin rig-6)
- hlh-12 (Helix-loop-helix protein hlh-12)
- pdr-1 (E3 ubiquitin-protein ligase parkin;RBR-type E3 ubiquitin transferase;Ubiquitin-like domain-containing protein)
- let-2 (Collagen alpha-2(IV) chain)
- sqv-7 (UDP-sugar transporter sqv-7)
- vab-3 (Paired box protein 6 homolog)
- cwn-2 (Protein Wnt-2)
